# PD229728

Organism: Homo sapiens
Source: Probes & Drugs

Targets (11):
- RELA (RELA proto-oncogene, NF-kB subunit): biochemical pActivity 4.6
- NFKB2 (nuclear factor kappa B subunit 2): biochemical pActivity 4.6
- SMN1 (survival of motor neuron 1, telomeric): biochemical pActivity 5.0
- PHKA2 (phosphorylase kinase regulatory subunit alpha 2): biochemical pActivity 4.8
- RAB9A (RAB9A, member RAS oncogene family): biochemical pActivity 6.3
- MEN1 (menin 1): biochemical pActivity 4.4
- MAPT (microtubule associated protein tau): biochemical pActivity 4.85
- KMT2A (lysine methyltransferase 2A): biochemical pActivity 4.4
- NFKB1 (nuclear factor kappa B subunit 1): biochemical pActivity 4.6
- NPC1 (NPC intracellular cholesterol transporter 1): biochemical pActivity 6.1
- FTL (ferritin light chain): biochemical pActivity 4.85
